Organism: Homo sapiens
Source: Harmonizome dataset TISSUES Text-mining Tissue Protein Expression Evidence Scores
Set type: tissue
Association: protein-tissue associations from automated text-mining of biomedical literature
Measurement: association by text-mining

Genes (337):
BRCA1, OPCML, TP53, FSHR, CDH1, RHBDF2, CLDN3, FOXD4L4, FARP1, NTM, QRICH2, LPAR2, SALL2, ZNF654, PRR15L, C3orf38, PTEN, PAX8, GTF2A1, CDH2, ESR1, ARMCX1, VGLL3, TICAM2, GNRH2,
GPR45, AMHR2, HRAS, BRCA2, PIK3CA, ZNF217, PGR, MSLN, CLDN4, TMEM97, TERT, SCGB2A1, NRAS, AKT1, DAB2, TCEAL7, HEG1, TGFB1, AKNA, PLXNA3, KRAS, SMAD4, CGGBP1, ESR2, CDCA7,
AMER1, EZH2, GNRHR, GATA6, B4GALNT3, KITLG, EPCAM, FGF7, TMEM259, PLAU, HNF1B, ARPC1A, UNC45A, ZNF74, ERBB2, WT1, WFDC2, GREB1, BIRC5, CLDN7, CADM2, NUAK2, CASP3, PTGS2, ADAM19,
H3-3B, H3-3A, XCL2, CALB2, THOC1, USP36, MIR187, HSD11B1, HSD17B1P1, EEF1A2, MIR100, NCAPD2, INHA, TFAP4, AGR3, CCT3, RNPS1, MMP2, PCNA, KLF8, NEFH, DIRAS3, H3-7, EGFR, GATA4,
CLDN1, RNF138, HOXD9, DACT3, SULF1, SYCP3, AR, PTGS1, LEF1, PML, CDH6, ZP2, CNN3, RBBP7, GUCY1B1, ARID1A, NAB1, PIK3C2B, RB1, ANXA10, PEG3, DTL, SOX2, SUZ12, CDKN2A,
HOXA9, BARX2, WIPI1, GBE1, BUB1, SELENBP1, CTNNB1, EHD2, ROBO2, LZTS1, TGIF2, KRT6B, FBXO5, CLDN15, NANOG, PRSS8, PARP3, DLEC1, DDR1, ACVR1, DNAJC15, CCND1, FOXL2, PAX2, PIK3R3,
JUN, SNW1, KRT8, DAXX, PLAGL1, WWOX, MUC16, EMSY, CNTN4, LHCGR, TST, SEBOX, MTOR, SMAD2, PURA, XIAP, E2F3, CYP1B1, PRCD, ROBO1, SLCO4A1, PPP2R1A, IRF2, TPGS2, CHMP2B,
APOBEC3B, RGCC, FTSJ1, GLIPR1, BIRC2, AKT2, PCSK6, ICAM4, IL1A, RGS10, CDKN3, WNT5A, PCSK7, ZHX2, CRABP2, GNRH1, RGS6, MTUS1, GNAI2, MIB1, FST, ELF4, PGRMC1, CTNNA3, INSRR,
NOTCH3, MNX1, TGFBR2, RACGAP1, HOXA10, BAX, CDKN1B, MAP2K6, HAAO, HSD3B1, GNRHR2, PLK3, MEIS2, NR5A1, UQCRFS1, ALDH1A1, XAGE1B, PGRMC2, HSD17B6, APPL1, AURKA, AREG, SEMA3B, MUC1, FKBP10,
OGFR, RGS19, FSCN3, GDF3, NRP1, NOTCH4, TFAP2C, CBX3, FSCN2, KPNA2, TNF, CLEC11A, ID3, CDK2, FN1, TACC3, HMGA1, WWTR1, STAT3, SPO11, CD164, IGFBP2, DLC1, GSTO1, COL4A2,
MAP4K4, LGR5, HGF, DDB1, FURIN, CKAP5, CD9, MMP9, XCR1, PTGER4, LHX9, HSD11B2, PYCARD, BACH2, CCN2, ROBO4, PIK3R2, HOXA4, RBP1, TGFB3, PTK6, DNMT1, CASR, PTAFR, OCLN,
KRT7, KIT, COX8A, CTTN, MIR22, BMP4, CXCL12, NFIB, RALA, FASLG, CTNNA1, NFYA, NFIA, XCL1, E2F5, CDK4, CHFR, CNTN6, PLXNA1, TCF21, JPT1, KLK10, SLC34A2, CASD1, CTCFL,
PROK1, HTR1F, CLDN16, CCNE2, USP44, EPHA5, EPHB1, DSC2, TGFBR1, GDF2, EPHA3, POU1F1, SNCG, SEMA3F, HOXB7, PIK3CB, KLF6, IFNA21, FANCD2, ERBB4, IGFBP4, MAGEA1, DSC3, IFNA17, KLK6,
PTK2B, CD151, CLEC3B, EMD, SCG5, CIB1, CHL1, CDH11, MDM2, MBTPS1, XPO1, MYC

Gene set: ovarian surface epithelium
